Organism: Drosophila melanogaster
Source: Gene Ontology annotations
Aspect: cellular component
Evidence codes: IBA biological aspect of ancestor; IDA direct assay; IMP mutant phenotype; IPI physical interaction

Genes annotated directly (4):
- arm (armadillo): part of, IPI with pan PMID:11955446; IDA PMID:15043810
- pan (pangolin): part of, IPI with arm PMID:11955446; IMP PMID:15043810; IBA
- lgs (legless): part of, IDA PMID:15043810; IBA
- pygo (pygopus): part of, IDA PMID:15043810; IBA

GO term: beta-catenin-TCF complex
A protein complex that contains beta-catenin and a member of the T-cell factor (TCF)/lymphoid enhancer binding factor (LEF) family of transcription factors.
Identifier: GO:1990907
Parent terms: is a RNA polymerase II transcription regulator complex
